Organism: Homo sapiens
Source: Probes & Drugs

Targets (12):
- BTK (Bruton tyrosine kinase): biochemical pActivity 6.1
- JAK2 (Janus kinase 2): biochemical pActivity 6.84; cellular pActivity 6.34
- FLT3 (fms related receptor tyrosine kinase 3): biochemical pActivity 6.52; cellular pActivity 6.49
- CSNK2A1 (casein kinase 2 alpha 1): biochemical pActivity 6.22
- CSNK2A3 (casein kinase 2 alpha 3): biochemical pActivity 6.22
- CSNK2B (casein kinase 2 beta): biochemical pActivity 6.22
- SYK (spleen associated tyrosine kinase): inhibitor; biochemical pActivity 8.11; cellular pActivity 7.48; drug target
- KIT (KIT proto-oncogene, receptor tyrosine kinase): biochemical pActivity 6.35
- ROS1 (ROS proto-oncogene 1, receptor tyrosine kinase): biochemical pActivity 6.07
- CSNK2A2 (casein kinase 2 alpha 2): biochemical pActivity 6.22
- PTK6 (protein tyrosine kinase 6): biochemical pActivity 6.08
- NTRK1 (neurotrophic receptor tyrosine kinase 1): biochemical pActivity 6.25

Compound: ENTOSPLETINIB
